calcium sensitive guanylate cyclase activator activity
Macaca mulatta, Gene Ontology annotations

Binds to and increases the activity of guanylate cyclase in response to a change in calcium ion concentration.

Identifier: GO:0008048
Parent terms: is a guanylate cyclase activator activity
Aspect: molecular function
Evidence codes: IBA biological aspect of ancestor; IEA electronic annotation

Genes annotated directly (1):
- GUCA1A (guanylate cyclase activator 1A): enables, IBA; IEA

Genes annotated directly: enables, IBA (4):
- A0A5F8AJB8
- GUCA1B (guanylate cyclase activator 1B)
- GUCA1C (guanylate cyclase activator 1C)
- NCS1 (neuronal calcium sensor 1)
